Organism: Xenopus tropicalis
Source: Gene Ontology annotations
Aspect: molecular function
Evidence codes: IBA biological aspect of ancestor; IEA electronic annotation

Genes annotated directly (1):
- slc25a36: enables, IEA; IBA

GO term: pyrimidine nucleotide transmembrane transporter activity
Enables the transfer of a pyrimidine nucleotide, any compound consisting of a pyrimidine nucleoside esterified with (ortho)phosphate, from one side of a membrane to the other.
Identifier: GO:0015218
Parent terms: is a nucleotide transmembrane transporter activity
